Organism: Mus musculus
Source: miEAA, miRPathDB GO Biological process mature

microRNAs (2):
mmu-miR-1932, mmu-miR-450a-5p

microRNA set: mitotic spindle organization
